Endothelial cell:Lung
Homo sapiens, Enrichr library CellMarker Augmented 2021

Set type: marker genes of a cell type
Resource: http://biocc.hrbmu.edu.cn/CellMarker/

Genes (10):
ESM1 EMCN LYVE1 FLT1 CD34 MCAM PECAM1 CDH5 VWF KDR
